Transitional Meningioma
Homo sapiens, Enrichr library DisGeNET

Set type: genes associated with a disease
Resource: https://www.disgenet.org

Genes (13):
AKT1, ALAD, BAP1, CST3, CSTB, CTSL, HES1, MLLT10, NF2, PGR, PTEN, SFRP1, SMO
